CMP-N-acetylneuraminate biosynthetic process
Macaca mulatta, Gene Ontology annotations

The chemical reactions and pathways resulting in the formation of CMP-N-acetylneuraminate, a substance composed of 5-(acetylamino)-3,5-dideoxy-D-glycero-D-galacto-non-3-ulosonic acid in glycosidic linkage with cytidine monophosphate.

Identifier: GO:0006055
Synonyms: CMP-N-acetylneuraminate anabolism; CMP-N-acetylneuraminate biosynthesis; CMP-N-acetylneuraminate formation; CMP-N-acetylneuraminate synthesis
Parent terms: is a nucleotide-sugar biosynthetic process; is a CMP-N-acetylneuraminate metabolic process
Aspect: biological process
Evidence codes: IEA electronic annotation

Genes annotated directly: involved in, IEA (4):
CMAS, GNE, NANP, NANS
